# ZBTB11 (zinc finger and BTB domain containing 11)

Organism: Homo sapiens
Source: ChEA3 tissue library, colon
Content: genes co-expressed with the factor in samples of this tissue

Co-expressed genes (300):
KLHL15, SPATA31H1, MSH4, MEX3C, RANBP6, GTF2B, HSF2, TNFRSF10D, RP11-174O3.1, ZNF92, TWF1P1, KRTDAP, RP11-849F2.7, FNDC7, YWHAQP7, TMEM81, PRX, CD55, RPSAP52, ASB10, FBXO33, CFAP53, ALLC, RP11-102M11.1, SPATA22,
CCNB1IP1P1, HIPK4, DBR1, AC107982.4, CFAP161, RLF, RBBP5, RP11-959F10.6, IFNWP2, SLC6A3, CCDC62, PCDHAC1, DIPK2A, SLC25A20P1, GARIN5B, CTB-164L20.1, RNF148, ADAM5, GUCY2D, SLC7A5P1, C20orf173, ZNF143, RHOT1P3, IL31, RFPL3S,
HSPA4, GPR156, EVPLL, ULBP3, AC016831.6, CATSPERD, TEKT3, RP11-342M1.6, DCDC2B, SMG1P2, IFITM10, DNAJA1, DNAI2, VHLL, RP11-2C24.5, SPINK8, GPR75, SLC38A2, DLX2, SLC22A10, SLC6A13, NUP210L, TMEM38A, RP11-125O5.2, RP3-477O4.5,
ZSCAN12P1, DDX3X, ANKRD26P1, DCDC2C, AC090286.2, TAF4B, ATP6V1E1P1, RYBP, WDR47, FAM47B, RP11-723O4.3, IFNA2, OR2C1, NOCT, FNIP1, SIRT1, HNRNPCP1, BAZ1A, ZNF597, IL17F, CCNT1, CFAP45, HSPD1P10, ZNF878, OR4D2,
AC024937.2, WDR49, SPACDR, AP000438.4, RPS27P29, SPMAP1, FABP12, PAPOLB, ATP6V1A, POLG2, TTC41P, SREK1IP1, RP11-113K21.3, LATS2, PCDHA13, SLCO1B7, UBTFL6, TBC1D15, GNAT1, GOLGA6A, AMD1, IFNA12P, DIS3, ZNF184, CFAP43,
CRYBA1, RBBP6, CCDC121, RP11-792A8.1, PCDHA8, SLC10A5P1, PPP4R2, CTB-60E11.11, EEF1DP8, PSD2, CTNNA1P1, IL17B, SNX16, SPAG6, TNXA, ALOXE3, KCNJ4, KATNA1, RPSAP61, AL590763.5, GAGE10, PCDHA1, CTSLP1, KRT18P17, YTHDC1,
FUT5, RP11-1035H13.3, SNIP1, NUTM2F, CDKL4, SPTY2D1, RP11-644F5.15, RP11-361M10.3, NUTM2E, DRC11L, VN1R11P, RP11-29H23.5, INTS2, CTD-3105H18.4, PKDREJ, GHC-602D8.2, TXNL4B, RP11-178C3.1, TENT4B, TFAMP1, BICD1P1, TEX29, FOXN2, RP11-29H23.6, C1DP2,
RP11-287D1.3, ZNF410, NKRF, GS1-124K5.2, SUPV3L1, CHRNA10, CNTF, PPIL4, TRAPPC8, ATP6V1C1, DNAH10, RNF133, RYR1, TIGD3, DDX6, DCT, TUBA3GP, RP4-791K14.2, AASDH, RP11-728K20.1, NKIRAS1, SMARCA5, DNAH17, PALS2, EIF5A2P1,
RRN3, UCP3, SLC22A14, RP11-1E1.2, ZNF77, HOMER1, RAET1L, RP11-1167A19.6, KCNS1, SLC22A16, CTD-3138B18.4, TEX10, PLD6, RSPH10B2, MEIOB, ENDOU, CCSAP, G3BP2, AC109829.1, ZNF485, HSP90AA6P, CCNC, SAMD8, APPBP2, RBM27,
ARL13B, B3GNT4, CYP2U1, RP11-119H12.4, SMU1, CPLX4, ZNF34, CTD-2008P7.6, MAP1LC3B2, PLLP, ERCC6L, ANKRD42, C1DP4, ZSCAN21, SKP1P1, RP11-727F15.14, MATCAP2, PMS2P6, CHD1, ZBTB46, THAP1, TEKT1, GARIN1A, SENP3-EIF4A1, PRKCI,
HBS1L, CTRB2, ATG16L1, BFSP1, RP11-1259L22.2, RP1-130H16.18, RP11-458F8.1, DNAH10OS, FKBP14, BZW1P2, ADNP2, ZKSCAN8P2, OVGP1, ZKSCAN4, ZNF263, SDE2, PUM1, PIP5K1A, ZBTB43, RPL4P6, RP11-147I3.1, RP11-355O1.7, NIPA1, CTSLP6, HRNR,
RP11-434D2.11, AC093616.4, LRRC8E, SYCP2L, FANCM, GSC2, CPNE9, NUP58, ATP6V1H, CBARP, B3GALNT2, PALS1, ESF1, AC098592.6, LRRC37A15P, TUBB2BP1, COL20A1, RLN3, RSL1D1, INO80, MAP2K1, TAS1R1, EIF4BP7, LGALS13, PITHD1
